GRK4 human kinase ARCHS4 coexpression
Homo sapiens, Enrichr library ARCHS4 Kinases Coexp

Set type: genes whose expression correlates most with the named gene across public RNA-seq samples
Resource: http://amp.pharm.mssm.edu/archs4

Genes (299):
METTL2B, SIX3, FLJ42102, CCNB3P1, CFAP97D1, LRRC57, CCDC112, RPS10P14, AL354828.2, LLNLF-187D8.1, TAS2R4, PCDH11Y, TCTN2, CTD-2521M24.4, WDR17, BNIP3P28, DISP2, RSKR, ADAMTS4, C6orf141, AP4S1, SLED1, CTD-2568A17.1, ZNF26, XKR4,
RP11-339B9.1, AC008132.13, PCDHGA6, RP11-1348G14.1, NEK5, RPS6KA5, FAM221A, TOGARAM2, LRRC74B, TTPA, FBXO48, MARK1, NKAP, SLC52A1, WBP2NL, RP11-617J18.1, DELEC1, ADAM29, RP1-296G17.3, CH17-39B16.2, TRIM73, LYRM4, GTF2IP7, LRMDA, NDUFV3,
RP11-175B9.2, RAD51D, FER1L5, ZNF793, CATSPER2, ZNF674, RP11-229P13.2, LINC02210, METTL2A, TLCD3B, TMEM192, ZNF169, CATSPERG, HCAR1, PDE4C, PCDHB1, PTGES3L, TMEM145, SLC35E3, CIROZ, RP11-586D19.1, CCDC158, FBXL18, CD226, AC016712.1,
NIFKP4, RP11-111M22.2, PCDHB13, RP11-680E19.1, RP11-331G2.6, TMEM266, XXBAC-BCX105G6.12, CEACAM22P, MYCBPAP, RP11-15G8.1, LINC03042, XKR9, MAP1LC3BP1, FRMPD3, CCDC27, ZNF835, FTLP10, KIF6, USHBP1, BTBD7P1, FAM221B, MCF2L2, POLN, CFAP74, AP006285.1,
OLA1P2, RP11-24B13.2, KIR3DX1, GFOD2, PLA2G4C, C12orf57, FAM186A, HYKK, RP11-419C5.2, MAP1B, NPAP1P2, KB-1980E6.2, CCT6B, APOBEC3D, RP11-473P24.2, RILPL1, OR10AD1, CHST12, SPATA17, OR7D2, SRGAP1, FTH1P20, RPSAP55, ZNF665, TRIML2,
DACH1, TSLIG3C, SVOP, SLC14A2, RP1-308E4.1, ZNF8, ZNF70, PAK5, DAPK2, NPFFR1, FOXP1, HYPK, NEK8, MAS1, RP11-67P15.1, ZNF969P, ZNF726, FAM153CP, PKD1L2, SPMIP5, CCDC200, ZNF383, GEMIN6, OR7E94P, ANKRD36B,
P2RX5-TAX1BP3, ZNF716, CTC-281F24.3, ADGRD2, DNAJB5P1, TMEM213, IZUMO2, KCTD19, ZNF791, DCX, UQCRHL, KCNG4, RNFT2, AC110926.4, ZC3H8, HOMER2P2, RP11-566K19.12, NUGGC, ATP1A4, RP1-34L19.1, ZNF527, DOK6, NMNAT1, RP11-346I3.2, ATP5F1EP2,
ZNF556, RP11-358L22.2, ZNF554, SPACA6, ZNF382, YIPF4, ZNF283, HMGN2P46, LRTOMT, STMN2, MSH5, TMEM239, ZBTB8B, EFCAB11, C20orf144, PRKN, ZNF99, ZNF506, CCAR1, OAZ3, LYPD5, MOGAT3, F2RL3, TSHZ2, PGBD4,
AC005281.1, OPHN1, CA5A, KCNA4, PDCD6IPP2, HERC2P8, MYO15A, RP11-307A17.2, IHO1, ONECUT3, PPP5D1P, GTF2IRD2, RP13-130D24.1, AC073065.3, PCDHA9, CSTL1, COX18, AC074019.2, TRIM72, PRXL2C, RP11-570L14.1, SHE, DNAJB3P, SPINK9, SLC9A4,
IZUMO1, SPIRE2, SHOX, RASGRP3, TLCD2, CEP112, C2orf81, OPA3, FAM124A, RP11-153I24.5, SSTR2, XPNPEP3, HOOK3, PSMG4, ZNF713, WNT9B, YWHAQP5, TNRC18P1, ZNF396, ABC7-42404400C24.1, ZNF844, DRAXIN, C2orf92, PROSER3, ALG14,
NICN1, IFT22, MGAT4C, GPR155, EML6, IDO2, RP11-270M14.1, GNB5, MORN3, RP11-209M4.1, LETM2, RSPH3, HTATSF1P1, RP5-1000K24.2, FAAP24, RP1L1, LRRC36, RP11-154D6.2, SANBR, AMD1P4, ZBTB25, SLC25A16, CTD-2647E9.1, ZBTB8A, IRGQ,
RP5-961K14.2, OTUD6A, CCDC38, LCA5L, TSLIG1, CMB9-22P13.1, ZNF891, C3orf62, CEP43, RP11-701H24.9, MOV10L1, ATP5MGL, IGHVII-30-43, CRX, GTF2H5, MRPS17P1, HERC2P5, STPG1, CTC-550B14.1, AC111200.2, GRM6, HINFP, MPLKIP, AP006285.2
